Organism: Canis lupus familiaris
Source: Gene Ontology annotations
Aspect: biological process
Evidence codes: IEA electronic annotation

Genes annotated directly: involved in, IEA (6):
- BATF (basic leucine zipper ATF-like transcription factor)
- BATF3 (basic leucine zipper ATF-like transcription factor 3)
- CAMK4 (calcium/calmodulin dependent protein kinase IV)
- CSF2 (colony stimulating factor 2)
- DCSTAMP (dendrocyte expressed seven transmembrane protein)
- DHRS2 (dehydrogenase/reductase 2)

GO term: myeloid dendritic cell differentiation
The process in which a monocyte acquires the specialized features of a dendritic cell, an immunocompetent cell of the lymphoid and hemopoietic systems and skin.
Identifier: GO:0043011
Parent terms: is a myeloid dendritic cell activation; is a myeloid leukocyte differentiation; is a dendritic cell differentiation
